# thromboxane-A synthase activity (GO:0004796)

Organism: Homo sapiens
Source: miEAA, GO Annotations indirect mature

microRNAs (3):
- hsa-miR-147a
- hsa-miR-335-5p
- hsa-miR-34b-3p
